Set: oxidoreductase activity, oxidizing metal ions
Species: Homo sapiens
Database: Harmonizome dataset GO Molecular Function Annotations 2015
Description: Catalysis of an oxidation-reduction in which the oxidation state of metal ion is altered. (Gene Ontology, GO_0016722)
Link: http://amigo.geneontology.org/amigo/term/GO:0016722
Set type: molecular function

Genes (19):
STEAP4, DLD, FTH1, TXNRD2, MTRR, HEPHL1, HEPH, FRRS1, STEAP1B, CYB561, ETFDH, FTMT, STEAP3, GSR, CP, CYBRD1, STEAP1, STEAP2, FXN
